GO term: SH2 domain binding
Species: Homo sapiens
Database: Gene Ontology annotations
Description: Binding to a SH2 domain (Src homology 2) of a protein, a protein domain of about 100 amino-acid residues and belonging to the alpha + beta domain class.
Identifier: GO:0042169
Parent terms: is a protein domain specific binding
Aspect: molecular function
Evidence codes: IDA direct assay; IEA electronic annotation; IMP mutant phenotype; IPI physical interaction; ISS sequence or structural similarity; TAS traceable author statement

Genes annotated directly (32):
- PAG1 (phosphoprotein membrane anchor with glycosphingolipid microdomains 1): enables, IDA PMID:10790433
- LCK (LCK proto-oncogene, Src family tyrosine kinase): enables, IPI with UniProtKB:P03406 PMID:8794306
- NLK (nemo like kinase): enables, ISS; IEA
- PTK2 (protein tyrosine kinase 2): enables, IPI with RASA1 PMID:15077193
- TRPV4 (transient receptor potential cation channel subfamily V member 4): enables, ISS; IEA
- AFAP1L2 (actin filament associated protein 1 like 2): enables, IPI with SRC PMID:17412687
- DLC1 (DLC1 Rho GTPase activating protein): enables, IPI with TNS2 PMID:17190795; IPI with TNS3 PMID:17190795; IPI with TNS4 PMID:17190795; IPI with TNS1 PMID:17190795
- SQSTM1 (sequestosome 1): enables, IDA PMID:8650207
- ABL1 (ABL proto-oncogene 1, non-receptor tyrosine kinase): enables, IPI with CRK PMID:12384576
- SLAMF1 (signaling lymphocytic activation molecule family member 1): enables, IDA PMID:9774102
- SH3PXD2B (SH3 and PX domains 2B): enables, ISS; IEA
- EPHB6 (EPH receptor B6): enables, IDA PMID:34431498
- NUP62 (nucleoporin 62): enables, IDA PMID:8650207
- LAT2 (linker for activation of T cells family member 2): enables, IMP PMID:14722116; IPI with STAP1 PMID:20442417
- DAG1 (dystroglycan 1): enables, IDA PMID:11724572
- SKAP1 (src kinase associated phosphoprotein 1): enables, IDA PMID:9195899
- CRK (CRK proto-oncogene, adaptor protein): enables, IPI with BCAR1 PMID:9472046
- BLNK (B cell linker): enables, IDA (has input PLCG1) PMID:9697839
- LAX1 (lymphocyte transmembrane adaptor 1): enables, IDA PMID:12359715
- ARHGAP5 (Rho GTPase activating protein 5): enables, IPI with RASA1 PMID:1689011
- IRS1 (insulin receptor substrate 1): enables, ISS
- INPPL1 (inositol polyphosphate phosphatase like 1): enables, IPI with CBL PMID:5668240
- RACK1 (receptor for activated C kinase 1): enables, IDA PMID:11279199; IDA PMID:9584165
- JAK2 (Janus kinase 2): enables, IPI with SOCS1 PMID:9727029
- LILRB1 (leukocyte immunoglobulin like receptor B1): enables, IDA PMID:11907092
- SH2B2 (SH2B adaptor protein 2): enables, IDA PMID:9233773
- CCDC88A (coiled-coil and HOOK domain protein 88A): enables, IPI with PIK3R1 PMID:21954290
- SIGLEC10 (sialic acid binding Ig like lectin 10): enables, IMP (has input PTPN6) PMID:12163025
- KHDRBS1 (KH RNA binding domain containing, signal transduction associated 1): enables, IDA (has input FYN; has input UniProtKB:P06240) PMID:9045636
- RUFY1 (RUN and FYVE domain containing 1): enables, IPI with EPHA3 PMID:11877430
- SRC (SRC proto-oncogene, non-receptor tyrosine kinase): enables, IPI with BCAR1 PMID:8070403
- SIT1 (signaling threshold regulating transmembrane adaptor 1): enables, TAS PMID:11433379

Genes annotated directly: enables, IEA (9):
SYNGR3, SYK, SHCBP1, KIT, CTR9, PTPN6, SYP, KHDRBS2, GHR
